Organism: Danio rerio
Source: FishEnrichr library Phenotype GeneRIF Predicted zscore
Set type: genes predicted for the term from their co-expression with genes already linked to it

Genes (87):
- nr2e1 (nuclear receptor subfamily 2, group E, member 1)
- ajuba (ajuba LIM protein)
- isl2a (ISL LIM homeobox 2a)
- epha4a (eph receptor A4a)
- sox5 (SRY-box transcription factor 5)
- pou3f2b (POU class 3 homeobox 2b)
- smyhc1 (slow myosin heavy chain 1)
- gli1 (GLI family zinc finger 1)
- jam3b (junctional adhesion molecule 3b)
- neurog1 (neurogenin 1)
- fzd7a (frizzled class receptor 7a)
- col18a1a (collagen type XVIII alpha 1 chain a)
- slc1a2b (solute carrier family 1 member 2b)
- atp1a2a (ATPase Na+/K+ transporting subunit alpha 2a)
- s1pr1 (sphingosine-1-phosphate receptor 1)
- mylpfa (myosin light chain, phosphorylatable, fast skeletal muscle a)
- dlx1a (distal-less homeobox 1a)
- cdon (cell adhesion associated, oncogene regulated)
- cav3 (caveolin 3)
- ptch2 (patched 2)
- nr2f1a (nuclear receptor subfamily 2, group F, member 1a)
- chrnd (cholinergic receptor nicotinic delta subunit)
- nr2f2 (nuclear receptor subfamily 2, group F, member 2)
- gli2b (GLI family zinc finger 2b)
- unc45b (unc-45 myosin chaperone B)
- mybpc2b (myosin binding protein Cb)
- zeb1b (zinc finger E-box binding homeobox 1b)
- fgfr2 (fibroblast growth factor receptor 2)
- dla (deltaA)
- nr2f1b (nuclear receptor subfamily 2, group F, member 1b)
- pcdh18b (protocadherin 18b)
- igf2bp1 (insulin like growth factor 2 mRNA binding protein 1)
- mef2ca (myocyte enhancer factor 2ca)
- flot2a (flotillin 2a)
- mdka (midkine a)
- dld (deltaD)
- frem3 (Fras1 related extracellular matrix 3)
- col4a5 (collagen type IV alpha 5 chain)
- meis3 (myeloid ecotropic viral integration site 3)
- zbtb16a (zinc finger and BTB domain containing 16a)
- net1 (neuroepithelial cell transforming 1)
- boc (BOC cell adhesion associated, oncogene regulated)
- lfng (LFNG O-fucosylpeptide 3-beta-N-acetylglucosaminyltransferase)
- frem1b (Fras1 related extracellular matrix 1b)
- her4.2 (hairy-related 4, tandem duplicate 2)
- lrp5 (low density lipoprotein receptor-related protein 5)
- gli2a (GLI family zinc finger 2a)
- jag1b (jagged canonical Notch ligand 1b)
- gja2 (gap junction protein, alpha 2)
- rapsn (receptor-associated protein of the synapse, 43kD)
- dlx2a (distal-less homeobox 2a)
- itga8 (integrin subunit alpha 8)
- nes (nestin)
- ascl1b (achaete-scute family bHLH transcription factor 1b)
- shox (shox homeobox)
- ntn1b (netrin 1b)
- sfrp2 (secreted frizzled-related protein 2)
- cxcl12b (C-X-C motif chemokine ligand 12b)
- dcaf7 (ddb1 and cul4 associated factor 7)
- top2b (DNA topoisomerase II beta)
- znf503 (zinc finger protein 503)
- yap1 (Yes1 associated transcriptional regulator)
- egfl6 (EGF like domain multiple 6)
- hes1 (hes family bHLH transcription factor 1)
- actn3a (actinin alpha 3a)
- fabp7a (fatty acid binding protein 7, brain, a)
- cyp26c1 (cytochrome P450 family 26 subfamily C member 1)
- hoxd4a (homeobox D4a)
- hapln1a (hyaluronan and proteoglycan link protein 1a)
- tnnt3a (troponin T type 3a (skeletal, fast))
- her2 (hairy-related 2)
- myh10 (myosin, heavy chain 10, non-muscle)
- grem2b (gremlin 2, DAN family BMP antagonist b)
- fbn3 (fibrillin 3)
- nrarpa (NOTCH regulated ankyrin repeat protein a)
- stac3 (SH3 and cysteine rich domain 3)
- arxa (aristaless related homeobox a)
- her12 (hairy-related 12)
- cdh2 (cadherin 2, type 1, N-cadherin (neuronal))
- smyd1b (SET and MYND domain containing 1b)
- lamb1a (laminin subunit beta 1a)
- sox9a (SRY-box transcription factor 9a)
- nrarpb (NOTCH regulated ankyrin repeat protein b)
- col4a6 (collagen, type IV, alpha 6)
- meis1b (Meis homeobox 1 b)
- sgcd (sarcoglycan, delta (dystrophin-associated glycoprotein))
- fras1 (Fraser extracellular matrix complex subunit 1)

Gene list: central nervous system structural organization
